Diamine oxidase (AOC1)
Therapeutic Target Database, literature-reported target

Gene: AOC1
Synonyms: Kidney amine oxidase; KAO; Histaminase; Amiloride-binding protein; AOC1; ABP
Class: CH-NH(2) donor oxidoreductase
EC number: EC 1.4.3.22
Function: Catalyzes the degradation of compounds such as putrescine, histamine, spermine, and spermidine, substances involved in allergic and immune responses, cell proliferation, tissue differentiation, tumor formation, and possibly apoptosis. Placental DAO is thought to play a role in the regulation of the female reproductive function.

Drugs by highest clinical status
Investigative: Diminazene (inhibitor)
